Organism: Homo sapiens
Source: Gene Ontology annotations
Aspect: molecular function
Evidence codes: EXP inferred from experiment; IDA direct assay; IEA electronic annotation

Genes annotated directly (1):
- BLVRA (biliverdin reductase A): enables, EXP PMID:10858451; IDA PMID:7929092; IDA PMID:8424666; IDA PMID:8631357; 1 more

GO term: biliberdin reductase (NADH) activity
Catalysis of the reaction: bilirubin IXalpha + NAD+ = biliverdin IXalpha + NADH+ H+.
Identifier: GO:0106276
Synonyms: biliberdin reductase (NAD+) activity
Parent terms: is a biliverdin reductase [NAD(P)H] activity
